PFOCR Pathways 2023
Organism: Homo sapiens
Source: Enrichr
Each entry lists genes read from a pathway figure of a published paper.

RPS6KB1, DDIT3, ATG7, TRIB3, MTOR, ATG5, ATF4 (PMC6152528 F11)
FAS, BAX, FADD, MTOR, BID (PMC6152668 F3)
SP1, JUN, WNT5A, PKN3, ROR2 (PMC6154041 F3)
RIPK3, TRADD, TNF, MLKL, RIPK1, TLR4, TLR3 (PMC6155173 F5)
SMAD3, SMAD2, SMAD4, SMAD7, SMAD6, TGFBR2 (PMC6156139 F2)
MYD88, SRC, STAT3, AHR, CD14, TLR4 (PMC6156150 F7)
IL10, RPE, GC, IL18, TLR4 (PMC6156233 F6)
TRAF5, TRADD, TAB3, TRAF2, TAB2 (PMC6156430 F2)
SMAD5, SMAD1, E2F1, CDK2, SMAD7, SMAD6 (PMC3653146 F1)
RHEB, MTHFD2, TFEB, ATF4, FOXO1 (PMC6156496 F4)
AIRE, BAX, ATF6, SVIP, APRT, ATF4, PML, APOB (PMC6156597 F13)
STX18, SNAP23, STX8, SYP, STX7, STX6, SNAP29, VAMP4 (PMC6156597 F14)
JMY, STRAP, E2F1, ATM, MDM2 (PMC6025294 F2a)
STAT1, STAT2, IRF9, TYK2, JAK1 (PMC5629289 F2)
WEE1, E2F1, ATM, ATR, ATRIP (PMC3367714 F1)
CES1, CYP27A1, ABCA1, CES1D, LOX, FAS, ABCG1, CD36 (PMC6159944 F9)
FGR, LYN, SRC, LCK, WNK1, FYN, HCK, STAT5A (PMC6160231 F3)
PORCN, APC, LRP6, LRP5, ROR2 (PMC3827118 F1)
GSK3B, LRP6, LRP5, SIRT1, DKK1, DKK3 (PMC6160542 F1)
LATS2, LATS1, HSF1, TAFAZZIN, MST1, SAV1 (PMC6161371 F3)
MYD88, TAB2, TAB1, MTOR, TLR4 (PMC6161481 F8)
GSDMD, AIM2, NLRP1B, NLRP3, NLRC4, NLRP1, CASP1 (PMC6161739 F1)
TLR2, MYD88, IRAK1, NLRP3, FADD, IRAK4, TLR4, TLR3 (PMC6161739 F3)
GSDMD, MAVS, MFN2, NLRP3, MARK4 (PMC6161739 F5)
IRAK2, IRF5, TRAF6, IRAK1, IRAK4, TAB2, TAB1 (PMC6161786 F2)
EBF1, EBF2, MAPK6, HK3, ARR3 (PMC6676540 F7)
EBP, IRS1, NMBR, MMP9, ATR (PMC6162445 F3)
BTC, BCR, ZAP70, TRADD, BCL10, ATM, BLNK, ATR (PMC6162708 F1)
RHEB, BCL2, BNIP3, ATM, TSC2, MTOR (PMC6163197 F2)
CERS6, BAD, AIP, BCL2, VDAC1, CERS1, MCU (PMC6163247 F2)
XBP1, BAX, TRAF2, ATF6, ATF4 (PMC6163961 F2)
SMAD3, SMAD4, BAD, BAX, TGFBR1, TGFBR2 (PMC6163961 F4)
TTR, SRC, FABP5, RBP4, RARA, STRA6, JAK2 (PMC6164133 F1)
IL33, MYD88, TRAF6, IRAK4, SIGIRR (PMC6164146 F2)
MKKS, MYD88, TRAF6, IRF3, TIRAP, TRAF3, TLR4 (PMC6164406 F1)
TGFB1, SMAD3, SMAD2, SMAD4, CCN2 (PMC6164894 F2)
MYD88, TBK1, IRF3, TLR9, IRF7, TLR7, TLR3 (PMC6164903 F2)
USP22, ATM, PIM1, SIRT1, HDAC8 (PMC4841712 F1)
CDK6, CDK4, CDK2, MTOR, MDM2 (PMC6166529 F5)
MYD88, STAT1, SUMO4, IFNG, JAK2 (PMC6166692 F2)
